# Activation of the pre-replicative complex

Organism: Homo sapiens
Source: Harmonizome dataset Reactome Pathways 2024
Set type: pathway
Association: protein-pathway associations from curated pathways
Measurement: association by literature curation

Genes (33):
- CDC6 (cell division cycle 6)
- POLE (DNA polymerase epsilon, catalytic subunit)
- POLE2 (DNA polymerase epsilon 2, accessory subunit)
- CDC7 (cell division cycle 7)
- PRIM1 (DNA primase subunit 1)
- RPA4 (replication protein A4)
- MCM5 (minichromosome maintenance complex component 5)
- RPA1 (replication protein A1)
- MCM7 (minichromosome maintenance complex component 7)
- MCM6 (minichromosome maintenance complex component 6)
- DBF4 (DBF4-CDC7 kinase regulatory subunit)
- MCM3 (minichromosome maintenance complex component 3)
- ORC1 (origin recognition complex subunit 1)
- PRIM2 (DNA primase subunit 2)
- MCM10 (minichromosome maintenance 10 replication initiation factor)
- POLE3 (DNA polymerase epsilon 3, accessory subunit)
- ORC3 (origin recognition complex subunit 3)
- MCM2 (minichromosome maintenance complex component 2)
- CDT1 (chromatin licensing and DNA replication factor 1)
- ORC5 (origin recognition complex subunit 5)
- MCM4 (minichromosome maintenance complex component 4)
- POLA2 (DNA polymerase alpha 2, accessory subunit)
- CDC45 (cell division cycle 45)
- ORC6 (origin recognition complex subunit 6)
- POLA1 (DNA polymerase alpha 1, catalytic subunit)
- MCM8 (minichromosome maintenance 8 homologous recombination repair factor)
- RPA3 (replication protein A3)
- POLE4 (DNA polymerase epsilon 4, accessory subunit)
- CDK2 (cyclin dependent kinase 2)
- RPA2 (replication protein A2)
- ORC4 (origin recognition complex subunit 4)
- GMNN (geminin DNA replication inhibitor)
- ORC2 (origin recognition complex subunit 2)

Link: https://reactome.org/PathwayBrowser/#/R-HSA-68962
